# fumarate metabolic process

Organism: Arabidopsis thaliana
Source: Gene Ontology annotations
Aspect: biological process
Evidence codes: IBA biological aspect of ancestor; IDA direct assay; IEA electronic annotation; IMP mutant phenotype

The chemical reactions and pathways involving fumarate, the anion of trans-1,2-ethenedicarboxylic acid, the diastereoisomer of maleate. It is a key intermediate in metabolism and is formed in the TCA cycle from succinate and converted into malate.

Genes annotated directly (2):
- FUM1 (fumarase 1): involved in, IDA PMID:29688630; IEA; IBA
- FUM2 (FUMARASE 2): acts upstream of or within, IMP PMID:20202172 | involved in, IDA PMID:29688630; IEA; IBA

Identifier: GO:0006106
Synonyms: fumarate metabolism
Parent terms: is a dicarboxylic acid metabolic process
